GOMF_MOLECULAR_CONDENSATE_SCAFFOLD_ACTIVITY
Mus musculus, MSigDB 2026.2.Mm, GO molecular function

molecular condensate scaffold activity

Exact source: GO:0140693

Members (60):
Myoz2 Fus Cidec Nlrp3 Fam81a Nlrp1a Myoz3 Mavs Mecp2 Lgals3 Nfe2l2 Fxr1 Edc3 Ezh1 Edc4 Daxx Myoz1 Caprin1 Hnrnpa2b1 Msi1 Spata18 Zar1 Alkbh5 Nlrp1b Nlrp6
Shisa5 Mki67 Cdca2 Rxrg Ubqln2 Cnp Prnp Nefl Tardbp Trp53 Ar Lat Sqstm1 Syt1 Cep112 Brd3 Surf6 G3bp2 Wnk3 Top1 Blnk Nup153 Adgrl3 Fmr1 Nup98
Cgas Sos1 Liat1 Pglyrp2 Ccnt1 G3bp1 Pdzd8 Nck1 Ddx4 Wnk1
